Organism: Homo sapiens
Source: Enrichr library GeneSigDB
Set type: gene signatures transcribed from tables of published papers
Resource: https://pubmed.ncbi.nlm.nih.gov/22110038/

Genes (511):
RPL14, DAG1, FZD1, HOOK2, EFEMP2, ID4, MAPK11, AC025165.7, CPA3, FCGRT, GPBP1, IFRD2, CCN1, MRPS22, PSMD3, AP1S2, EEF1D, PGLS, EIF3A, JOSD1, PLIN2, COCH, SCO1, NAT10, ENC1,
SDC1, LRATD1, RPL31, MMADHC, SORD, MBD3, HNRNPA1, SMAD4, TSEN34, COA6, SQSTM1, EIF3D, COMT, TRAPPC2, PSMC2, CLIC1, NDUFB8, FAU, ALDOC, CYB561, CGB1, EFEMP1, SLC15A2, YTHDC2, RBM3,
CTNNA1, HMGA1, NDUFA12, RAB13, NDN, MRPL52, METAP2, OSTC, IKBKG, DAB2, GK, RBPMS, S100A4, NDUFA5, NEK9, VOPP1, HLA-DRA, GATAD2A, ANG, HLA-B, TIMP3, ASCL1, ACTR1B, RPS6, RAN,
ANKRD29, ST6GALNAC6, RBM48, NIT1, UTP23, ILDR1, TMEM263, CALR, AMBP, SMO, KCNJ8, SEPTIN9, CDS2, HBB, KRT1, CSDE1, GDF15, MAT2A, HRAS, IFRD1, LAS1L, RPLP2, EIF3K, PEX5, MEP1B,
RBM22, ARF6, COL4A2, PTPRS, AZGP1, MTOR, POLR2D, EEIG1, ADAP1, RDX, PARP1, AC010724.3, KAT7, TEK, MYH11, AC019322.5, RBM33, RBMS2, FAXDC2, COL1A2, CHD2, CTSA, MMUT, DYNLT1, GET1,
VIM, GBA2, SH3BGRL2, RBM15B, CRCP, NADK, JKAMP, FOXO4, KLF5, PRMT1, MX1, ZBTB4, MAP3K11, FNBP1L, ZBTB43, HSD3B1, GPT, TMPO, CXCL14, MS4A6A, ATP5PO, ART3, SIPA1L1, AAR2, CSF3,
AC010619.1, RPL27, CFAP65, FSAF1, WDR45, HTATIP2, CRADD, CDK2, PSME3IP1, SSBP4, ADGRL2, CRAT, KATNB1, NBR1, ERGIC1, EIF4G1, SON, H3-3B, GPC2, POGK, BMP1, DKC1, TMED10, ZC3H11A, BRPF1,
BIN1, AMPD2, RNF220, EPHB3, FRK, CDCA7, RPL3, GPR160, TIMELESS, HNRNPA3, PCCB, PGAM2, ARHGAP19, PDK4, KTI12, CFAP206, WDR41, ST3GAL2, MEN1, PTK7, EFTUD2, EIF5, DMAC1, PRICKLE1, ST6GAL1,
POSTN, CSPG5, HEY1, SQLE, ACP3, LDLR, ANPEP, REEP5, HNRNPD, SPDEF, VPS29, KLF11, FSTL3, PRKCD, PCP4, MORF4L2, ANKRD13C, TRPV1, PLAU, RGS14, CCNG1, LEPROTL1, LAP3, DNAJC19, PDK2,
SKP1, BCL2L14, CARM1, PYGL, ANKRD16, ATIC, PRAF2, AKT1S1, RPL35, DNAH2, ISCA1, RPS7, RPSA, UTP25, ACY1, RNF130, CSNK1D, OTUB2, CD59, PDGFRA, CSTF3, GRN, IGF2R, PPP1CA, PRMT5,
VAMP4, PSEN1, KDM7A, AFDN, MS4A3, PRCC, DNALI1, CSK, ATP5ME, APOE, RB1CC1, RRS1, ZFX, ARHGAP1, GAPDH, SEC23A, DENND10, FTL, RNF40, ANK2, SNU13, METTL9, SF3B4, STARD3, CLSTN1,
HLA-DPB1, TMCO1, RACK1, CASP7, KLF6, TROAP, DBR1, CYB5B, CERCAM, RPA2, ARFIP2, TMEM164, ACTG1, AC006443.3, ATP2C1, NMT1, SDC2, EPAS1, PGAP1, HOXB6, FDPS, NOX5, KRTCAP2, VCP, AP1AR,
HMGCS2, ATF3, PPP4R3A, UVRAG, NXPE3, PDP1, NUP54, ARF3, CLN5, UBE2L6, NUDT16L1, RIPK1, RNASEH2C, AL513282.2, BIRC3, LAPTM4B, TAF1D, FHIP2B, TOR1A, DALRD3, RABEPK, RAPGEF6, TMEM259, PGM1, TAOK2,
CARD10, LCP2, MPZL1, HNRNPAB, TTC1, HUWE1, TRMT1L, COX8A, C1QL1, MPST, BCAN, EIF4B, COL1A1, CENPL, EPHA2, ECI1, SERPINF1, PGS1, CDT1, HOXB13, REEP6, SPINK5, LETM1, PI4K2A, COPS3,
SRGN, BAZ2B, RRP9, TRIP12, POLG, DDX39B, KLK3, BICRA, HBG1, TNPO1, DOLPP1, MAPK13, MAFG, DNASE1L3, KDM6A, MBTPS1, SLC4A2, CFAP410, DIPK1B, EEA1, SLC16A1, RREB1, AK2, PLPP3, HBA1,
ZNF165, UBQLN2, RBM6, PSENEN, FBXO34, TCF21, SS18L2, PRMT2, AC100786.1, AIFM1, NFIL3, PLAGL2, ZNF511, HUS1, ZBTB18, MYCBP2, YWHAG, MYCN, SNX17, RPLP0, C2CD2L, ELOVL2, BLVRA, KCNG4, SERINC3,
NDUFV1, EIF5B, SCAMP5, CDK1, LAPTM4A, HAGHL, MGST2, STK38L, KIF5C, OGFOD2, PRKDC, COL6A3, GNAI2, GORASP1, USP11, PLOD1, HDHD3, TPT1, UGT3A1, FAM187B, SGPL1, TMEM97, ADGRG5, CEP104, SNRPE,
MCM3, ARL13B, ETV1, ME2, SLC35B4, GJB1, CALM2, XPO7, NPM1, RNF7, LGR6, CYP2J2, MYL5, MRPL41, ORMDL3, PCBP1, DBP, APOBEC3F, SNRNP40, NIPSNAP1, GLRX, ILK, BTG1, RPL37A, HSPA8,
HNRNPDL, BUD31, MRPL13, ZWINT, ID2, POLR2E, PRPF38B, PRNP, RPS25, DDI2, BFAR, MAFB, IST1, NAT2, GMPR, VDAC3, GMEB2, TPM3, TWF2, SLC1A1, PYCR1, H3-3A, KDM4A, PNPLA4, PLP1,
POLR3D, VMA21, BAZ1B, CLPTM1L, RASSF2, EXOSC1, GOT2, PEX11A, ZFHX3, MAPKAPK5-AS1, H2AC19, SNPH, APOBEC1, DARS1, HBS1L, TINAGL1, U2AF1L4, CRBN, ECHS1, CELA3B, UMPS, RPS13, MTDH, SLC25A20, HERC3,
CTNNAL1, YIPF3, NDRG1, NUCKS1, FTH1, MPV17, FHOD3, PLCD1, IFITM1, RPS26, HOXB5

Gene list: 12917207-TableS3
Study: PMID:12917207
